Organism: Mus musculus (genes given as human orthologs)
Source: Harmonizome dataset Allen Brain Atlas Adult Mouse Brain Tissue Gene Expression Profiles
Set type: tissue
Association: gene-tissue associations by differential expression of gene across tissues
Measurement: gene expression by in situ hybridization

High expression (649):
NRN1, VRK1, CTNNBIP1, PDE12, GPR151, PRKCQ, PRKAA2, CHST10, CEP112, PMVK, NWD2, RSPO3, MME, WFIKKN2, XPO6, MAP3K6, LAMC3, PIP5K1B, MAU2, MCUB, XKR9, NEK7, ZMYM4, RNF133, VAV2,
KRT71, EIF4G2, CCDC28A, HJV, TAC3, FAM181B, SLC28A1, KLRB1, NPTX2, NPR1, AMIGO2, OR14J1, ROBO1, HOATZ, VWA3B, LRP1B, KLK14, GSTM2, DTX3, OFD1, PCGF5, MPI, FZD7, SLC39A11, OPRM1,
BTNL2, ZPLD1, THSD7A, MITF, NECAB3, GABBR2, PRKAR2A, PCDHA5, RAP1B, ZNF18, PIGB, TUBGCP5, LRRC3B, VSTM2B, NOS2, DDX59, SCUBE1, MAP1B, COL5A3, CHRNA3, SULF1, SPSB3, ABHD13, WDR91, SEMA3D,
ADAMTS3, CNMD, PTPDC1, GLI2, CANX, GPR179, OBSCN, PKIB, IQUB, FUT7, TM4SF20, LAMA5, PCNX4, ZSCAN26, SNX29, PPIL6, RXFP2, CSRP2, BPIFB4, GPR160, SERPINF2, PXYLP1, AMT, KCTD8, ELFN1,
SNX31, GNA13, GDAP1L1, CFAP157, ZCRB1, MMUT, ZFAND6, GPR4, TSPAN4, ZBP1, RYBP, NEK6, WDFY1, ALOXE3, EPHA1, OR4C3, CNST, CASP2, SPX, CNTN4, NXT1, PPP1R11, DPP7, CABLES1, KISS1R,
CCT2, IL17RE, GABBR1, TMEM87B, OR2AG1, GRIK4, NR1I2, CXorf66, UGT3A1, NT5C2, AGXT2, SUSD2, RASL11A, PUDP, TBX22, SCUBE3, INSL6, CA9, KBTBD12, SCRN1, OR10Q1, TNFAIP2, QTGAL, ANKRD23, GREM1,
TTC29, DALRD3, GGNBP2, RTL6, SDAD1, CLPSL2, ACOX1, RGMA, INPP5A, ELMO1, MGAT4C, GBX2, FHAD1, KCNH8, CENPI, UBP1, TARDBP, PCDHGB7, CAPN13, FAM20A, DDAH1, CCAR1, CACNB3, SH3BP4, CLK2,
ERP27, PCDH10, NR2C2, CDHR4, RRM2, OXNAD1, DENND2B, SLC35E2B, GPBP1, ZBTB41, SLC2A13, MAOB, GPR139, GPATCH8, WDR38, APIP, ANO1, INMT, INTS3, DLC1, MGAT4A, NID1, TTC36, TMEM176B, MEIOB,
RFLNB, NEIL1, GDPD5, TNFRSF18, SUB1, TRAF3IP2, LBH, PRSS36, PTPN14, CNPY1, MED16, POU4F1, FHOD3, ID3, POR, SPEN, GRB14, GPR153, RCSD1, CTNNB1, CHRNB3, WT1, HDGFL2, SLC25A41, TRAPPC14,
DNAI4, DCAF12L2, PBK, EPS8L2, STXBP4, OCSTAMP, TEKT1, LRP6, HP, ITM2B, LRRC46, RBM12B, PTPRS, YWHAG, RCN3, DIXDC1, ZNF384, SPA17, EHMT2, CNEP1R1, SRPX2, GRIN2D, GLT6D1, DCAKD, PDAP1,
CPSF1, STX3, PPDPF, COX7A2, IGSF5, IRF2, AKNA, ZMYM6, PNP, KLHL22, WBP1, CLEC18B, LOC100129520, MYO1H, TMEM74, NECTIN2, UTP18, RAD23B, TNFSF8, IRX2, PMPCA, WIF1, SHISAL1, RNF220, LOC730159,
MORN2, SAXO5, CDK14, WAC, RAB33A, NLRP9, CHST2, SNRNP48, GID4, CR1L, CDK12, POU5F2, CBLN2, ATF4, ARSI, GKN2, CCL25, RFC1, TRMU, ZDHHC22, LBX1, GUCY1B1, CPOX, NUP85, ATF7IP2,
PBDC1, MMP8, LY6G6C, VANGL1, DCTN4, PNN, ARID5B, TTC5, IFT46, ATP11A, AOPEP, GTPBP10, TAF1, SLC29A1, ZFX, HNRNPH3, DARS2, UAP1L1, SLC71A1, PATZ1, EQTN, KLHL34, CCL3L3, AGFG1, CHST14,
MGA, NUP133, CCR2, ZDHHC18, ECI1, ZNF277, AVPR2, GPRIN2, PDX1, LHFPL2, MAP10, GSC2, FAT3, DYNLRB2, NCBP3, NBAS, SNTB1, HYOU1, LOC102723903, PPWD1, BRDT, AXIN2, CLVS2, C4orf51, TMEM202,
FRY, SAXO6, SYT15, CRB1, H4C16, C2CD5, NTNG1, KIF13A, SCGN, CTSC, ABCA12, C1GALT1C1, ID4, METTL27, TMEM229A, MAOA, SLC6A14, LTAP1, SHOX2, SLC26A1, MED13, RSPO4, DNAAF3, C16orf95, ATOSB,
SCML4, CHFR, MESP1, C1QTNF6, ZNF146, CDK5RAP3, CARMIL1, CLPS, PCDHA7, FKRP, SLC29A3, SPAM1, RAD50, SLC7A11, CCDC169-SOHLH2, HERPUD1, ZNF428, UTP14C, AMN1, RGCC, SAMD11, HOOK1, LEFTY2, TTC14, PAPSS2,
ZNF780A, ZNF579, AGL, ALPK1, PROKR2, TSKU, ULBP1, PLOD2, RING1, GATA1, ALG3, STOML3, RELCH, ARHGEF40, ALDH6A1, EIF3L, CLTRN, RHOBTB2, CFAP141, TMEM150A, ITCH, GRIP1, DNAH12, EFHC1, PJVK,
HPSE2, PYGL, CPSF6, OR11L1, CSPP1, MORN4, MRPL33, BTNL9, SLC12A4, TPST1, ABCC4, PIK3C2G, COL16A1, RAP1GAP, PROX1, LOC102288414, INPP4B, GSS, MBIP, TNFRSF10A, CD63, SLC25A42, HAUS1, CACNA1G, MDH1B,
THSD7B, PRKCH, KIF9, NCK2, MNMIP1, DNASE1, PCP4, MUSK, CREG1, MED17, CHST7, GABRA4, CECR2, CALB2, QRICH2, NTF3, MORF4L1, KREMEN1, IDH2, TTC27, PPM1N, HGH1, DNMT3L, LYRM4, OTX2,
CNOT11, HBP1, RHOT1, TNFRSF25, PCOLCE, ARHGAP20, OTOP3, TAFA4, MRPS28, TRIM14, SPMIP10, GZF1, RIBC2, HAO2, CADPS2, TRPM6, SMIM5, SLC23A3, SLC22A16, AK5, C10orf53, UBE2E3, DCAF13, MICOS13, ARL3,
FGG, SH3BGRL2, CLDN4, LHFPL3, RSPH3, CABCOCO1, C9orf50, SNAPC3, NEK1, RAB21, SERPINA7, SPATA18, TRIM36, COL12A1, C9orf43, PRORP, ERO1B, C4orf36, HRH3, STUM, NSMCE4A, DHX35, FGD5, DUS4L, MIMS2,
PRKD2, SLC10A2, KLF13, SYNJ2BP, TJAP1, FAM3B, CXXC1, C1QTNF7, LRRC55, ZMYM2, JUP, OR4D5, RNF215, LSG1, PM20D2, ZNF608, NDST1, POLR1D, POPDC1, ZNF524, GLOD4, CES3, SLC17A6, ENO4, TLR9,
MINAR1, UBXN1, TNFAIP8, FGF2, GALNT7, ATXN7L1, MYD88, ATG13, SDK2, UGT2B7, SGMS2, SMOC1, MAPK1, ASGR2, TMPRSS15, MYO3B, NAPB, LZTR1, TSPAN13, CHP2, STXBP3, TOM1L2, CDC23, ZNF473, FAM217B,
IFNE, DUS3L, GTF2F1, KCNJ12, SLC39A12, NECAB2, TRMT10C, PRR23A, FXYD4, MRO, CPD, TMEM89, DUOX1, GRK5, TBC1D25, VRK2, RBM45, EPHA7, MYO7A, GRID2IP, ZAP70, MSS51, AKR7A2, TCF7L2, AIFM3,
FAH, AHDC1, ENDOU, KRIT1, ACKR2, SLC13A4, LPAR1, ZSWIM8, NPM3, APCS, ILK, METTL8, C5, CHD8, LGALS3BP, TDO2, KRT40, PLCH2, CFAP161, REST, OR6N1, PTPN3, RAMP3, IZUMO3, METTL2A,
UBAP2, CFAP126, IL1RAP, LTN1, SLITRK6, SEPTIN10, MYRFL, PIK3C3, ID1, TRPV4, GNS, MORN5, GIGYF2, SHISA9, LRRIQ3, MMP12, SIGLEC1, ABHD17C, IRAG1, OR4M1, OR9A2, RTN1, CAPG, CTDP1

Low expression (670):
DUOXA1, LMO2, PLXND1, DET1, SINHCAF, SLC16A14, RAB7B, TSSC4, SFRP1, CAVIN2, CCKBR, MTERF2, SGCD, ODF4, OR51D1, BUB1, SEPTIN1, LSM4, CBY3, SLC32A1, RBCK1, KRT7, NAA10, TRAPPC2L, SIRPB1,
TMEM100, SSTR3, HTRA1, DEPP1, LGALS2, DLX1, CCN2, RUNDC1, PHACTR1, TRIB2, MMP11, SHISA5, RFK, RAB19, CCDC14, TMEM101, GBA1, CTF1, TIMD4, ADCY3, NEK2, RAX, RPS6KA6, DCAF10, KAT2B,
SLC38A7, MYPN, METRNL, SLA, ETV3, SPATA19, WDR18, GMFB, SLC9A5, ADH7, TMEM267, BID, PXN, ADRB2, CYP4F8, CALN1, TMEM39B, GOLT1A, LARP7, ACTC1, GPR87, SLC11A2, GRHPR, JAML, TFCP2L1,
DPF2, LAIR1, GSTA3, INTS7, SBNO1, RCAN1, CDH1, ZNF202, TCAF2, DCAF17, TMEM52B, MFSD6L, AMELY, GNB5, SCN11A, ERBB2, CLIP4, PLA2G4A, PTGIR, INHBC, MSRB2, ADAM33, PDIA3, KCNV2, KASH5,
NFU1, NRAP, LSM2, IAPP, TMEM150B, SLC19A2, SYTL5, COL6A1, KCNA10, SSBP2, SLC26A8, PLA2G10, ZCCHC8, NNMT, SCP2, SBSN, SERPINE1, SLC28A2, SLC16A4, RELB, LCMT1, FOXA2, RGS14, CYTH4, GALK1,
PEX5, GAD2, ADAMTSL5, ACBD6, HARS1, VAMP8, STAT5B, GABRP, RPUSD1, GPT, SERINC4, GAD1, TSSK1B, PDGFB, STBD1, EVA1C, COL23A1, WDR62, KIF2C, TMEM143, MAPRE1, MEFV, DDAH2, CRISPLD2, PROSER1,
UGP2, S100A9, IGF2BP2, TXK, PAH, PCDHB14, GNAZ, IL17B, CD226, SLC51A, DDX4, FBXL7, DLX5, USP43, LEFTY1, LRRTM3, HNF1B, ABCA1, GSTM5, NR4A1, HAS2, ACKR1, ANGPTL1, MUC6, WASHC1,
CNDP2, FANCA, RABEP2, SH3BP1, GDF7, SLC45A3, EFNA3, PRIMPOL, AGTR1, CCL22, NAA60, TRAPPC1, APOA4, TWF1, KRT28, PFN4, CCKAR, ADCY2, CYSRT1, NCK1, CLDN10, EIF4ENIF1, SSTR5, PIF1, TMEM128,
LEPROT, PRELID3A, OSBPL6, MTF1, P2RX3, MUC5B, PLLP, HSPA14, LCN8, DNAJB12, PAPOLA, MDFIC, BRIX1, ANKRD49, TMEM97, CMKLR1, LHX4, CYB561A3, CHRNB1, MTMR9, PPP1R7, ADGRL2, TMEM140, SGO1, ENTPD6,
BEST2, RAB39A, DEXI, FHL5, VIL1, TNNI3K, LAMP5, PHTF1, TFAP2A, CCL19, ZC3HC1, IGF2BP3, FHL2, NT5C1B, RNF185, SLC30A4, APLF, FBLN2, BCL7B, PROC, SPDL1, SLC31A2, NUDT21, RAB3D, ZG16,
CRYGB, ALG9, YIPF7, AP4B1, POFUT1, B4GALT6, SIX1, ATP12A, TMC5, KATNBL1, SNRNP27, ARMH3, ESRP2, DLX2, SNRPB2, FOXD3, RRP36, SOFU1, IGSF3, HLCS, ASGR1, CASP14, TRIM68, TNFRSF12A, ADA,
TAS2R14, DEF6, DEPDC1B, BCAS2, SLC17A5, CENPQ, OTUD6B, NQO2, UBL5, NSUN5, CD302, FIMP1, GPN2, NPFFR2, SIRT5, NAT2, F7, SH3BP5, ZNF24, P2RY12, EVA1A, FAM149B1, GJD2, MEIS2, TRIM25,
FBF1, THTPA, COL4A2, CCNB1, IGF2BP1, PFKFB2, SELE, CCS, PDZK1IP1, RUSC1, CSNK2B, TRDN, UNC13C, FGF20, STIM1, FGF9, LGALS4, GRIPAP1, TBL3, GALNT11, FOXD4, TMEM125, ATP6V1B1, ERCC3, NFIL3,
SLC4A10, SSMEM1, CMTM3, ARHGEF12, SDF2L1, TESMIN, KCNC4, ELMOD1, ZNF638, ATP2A3, TMEM14C, MTRES1, GIN1, NR1I3, RTN2, SPC24, LXN, SYAP1, TNF, CREB3L3, BBLN, SAPCD2, TMA16, ADAT1, EMD,
SATB2, YBX2, LAS1L, ZDHHC13, TMPRSS11E, TAOK3, GADD45B, SOAT2, KCNV1, BRAT1, RPS19, ESS2, PIK3R1, CCDC70, VAMP4, FAT1, HES6, NAPRT, SLC10A7, ACKR4, NLRP10, LRRC26, BAX, DVL2, KCNH3,
PRPH, HTR3B, MCRIP2, OTULINL, ANO9, MELK, ANTXR1, VPS41, HEMK2, NHERF4, STC1, SERPINI1, DAPK2, PPP1R14D, TBPL1, PRSS12, PPP2CA, SOST, SKIDA1, GPHN, BCKDK, PPM1J, ART4, GZMH, TMT1A,
AKT2, MUC13, VARS2, EEFSEC, UGT2B10, SLCO4A1, MMP19, TMEM218, FOSL2, TOR4A, AMER1, TRH, AKAP3, CYP20A1, MAPKAP1, PIPOX, THRSP, ADAM7, SFTPA1, TIRAP, NLRP6, PDCD11, ZNHIT1, ZBTB14, TAS2R10,
ZBTB39, CSRNP2, ZKSCAN8, FFAR4, EIF6, APLNR, GTF2H2, BDKRB2, CCN3, SIRT3, NEUROD4, GUK1, OTOA, ATP6V0A4, CD8A, ZNRF2, MPPE1, IFNG, ELOVL3, ZMAT5, SAMD15, RETN, ZNF420, DPYSL4, LPAR2,
MZT2A, MOCOS, FBN2, KRT23, GLIS2, HAPSTR1, TAS2R4, RNF40, PI15, RPS13, C8orf33, TXNL4A, MED31, PCDHB2, SLITRK5, BPIFB1, MAT1A, CRLS1, PCMTD1, ITPRIP, CELSR2, ZSCAN20, FASTKD4, DCTD, CBX3,
SCN4A, NUMA1, DOK4, DHRS7C, HPCA, GALNT12, INPP5D, TFEC, CDT1, SLC5A11, RYK, ATP6V1D, CAPN9, WDR31, PDE4A, STAT3, PDE6D, CCN5, FAM168B, ARHGAP25, TWF2, TM9SF2, OVCH2, CCDC32, TNPO1,
MCM3AP, AP1G2, EPS15L1, NFIA, CAMK2G, ZFAT, EXOC7, ADGRG6, TMEM65, ATG10, P3H1, CHAD, EFL1, PTP4A2, PRR14L, CIMAP2, NEGR1, SPRED3, CD320, FBXO46, RARRES1, GTF2F2, CDC42EP1, PLEKHA1, LYSMD2,
AKR1B10, DIABLO, PFKFB3, CASP9, PRSS23, SMS, CPA1, SAA1, ATP13A3, CCDC8, QTMAN, NFKBIZ, SLC35B3, SURF2, LRRC8E, C12orf43, CCDC80, PTPN22, XK, NOAZFP, ARHGAP21, TAX1BP1, SLC22A13, OAZ3, SLC35B2,
GFRA4, CLU, FOXJ3, RHCG, SARDH, ALOX12B, AKR1C3, SEPTIN14, CDKN2D, MRPS12, AHSG, ORMDL3, HABP4, ELL3, TASL, SLC33A1, TSGA10IP, KAZALD1, KIT, CPLX4, GCNT3, SKA2, NAIF1, LIPM, ZPR1,
STX1B, CCDC154, JAK2, MIA2, DSE, CXCL16, MRPS18B, STYXL1, MFNG, ANKLE2, ACOXL, RBM46, MPZL2, TRNAU1AP, DKKL1, ARC, BAIAP2L1, WDR70, PP2D1, CCDC42, TTC23, TMC2, GJD4, SPINT1, LY6E,
ASPHD2, RUBCNL, CYP1A2, FOXP3, KCNMB3, POLI, ARHGEF9, SRGAP3, STAB2, F2, ADM, FAF1, SMIM19, GOLGA4, ZFP82, FBXO2, HCAR2, EXOSC1, CPA2, CMTM4, HIRIP3, DAB2, MSLN, C19orf81, TNN,
TMEFF1, PABPC1L, LAMA3, PIGH, STAC2, FAM241B, E2F4, CCDC106, MRPS35, LSM12, CRYBB1, SHROOM2, SHISAL2B, LENEP, OR5A1, CABP7, MCM5, TMEM234, HPGDS, RLBP1, DHTKD1, TNFAIP3, STAT1, CRHR1, TMUB1,
HESX1, IRAK1, TSLIG3A, SLC16A6, NAALAD2, MYH11, WDR11, ATP1A1, PEX11G, MDGA2, ELOVL4, NFYB, LLPH, RAB30, CNTNAP1, PXK, XXYLT1, PFN2, PSMD10, GAS1

Gene list: medial part of the lateral habenular nucleus
